trolox
Homo sapiens, DSigDB

Evidence: PubChem bioassay activity

Targets (1):
- EHMT2 (euchromatic histone lysine methyltransferase 2): Potency 14.1254 uM
